# glycosaminoglycan binding

Organism: Homo sapiens
Source: Gene Ontology annotations
Aspect: molecular function
Evidence codes: IBA biological aspect of ancestor; IDA direct assay; IEA electronic annotation; ISS sequence or structural similarity; NAS non-traceable author statement; TAS traceable author statement

Binding to a glycan (polysaccharide) containing a substantial proportion of aminomonosaccharide residues.

Genes annotated directly (15):
- CRISPLD2 (cysteine rich secretory protein LCCL domain containing 2): enables, IBA; IEA
- ENG (endoglin): enables, IDA PMID:3262645; ISS PMID:8294451
- EPYC (epiphycan): enables, TAS PMID:8975717
- GZMK (granzyme K): enables, IDA PMID:39914456
- HABP2 (hyaluronan binding protein 2): enables, TAS PMID:8827452
- LTBP4 (latent transforming growth factor beta binding protein 4): enables, NAS PMID:9660815
- NDNF (neuron derived neurotrophic factor): enables, ISS; IEA
- PODXL2 (podocalyxin like 2): enables, TAS PMID:10722749
- PRNP (prion protein (Kanno blood group)): enables, ISS (positively regulates protease binding; part of negative regulation of amyloid precursor protein catabolic process); IEA
- SERPINA5 (serpin family A member 5): enables, TAS PMID:8796266
- SERPINE2 (serpin family E member 2): enables, IDA PMID:19855083
- TGFBR2 (transforming growth factor beta receptor 2): enables, IDA PMID:7852346
- TGFBR3 (transforming growth factor beta receptor 3): enables, TAS PMID:1333192; ISS; IBA
- TGFBR3L (transforming growth factor beta receptor 3 like): enables, IBA
- VCAN (versican): enables, TAS PMID:7528742

Genes annotated directly: enables, IEA (9):
- BGN (biglycan)
- CCDC80 (coiled-coil domain containing 80)
- DCN (decorin)
- EGFLAM (EGF like, fibronectin type III and laminin G domains)
- EXTL2 (exostosin like glycosyltransferase 2)
- GNS (glucosamine (N-acetyl)-6-sulfatase)
- SHH (sonic hedgehog signaling molecule)
- SPOCK2 (SPARC (osteonectin), cwcv and kazal like domains proteoglycan 2)
- VIT (vitrin)

Further genes annotated to more specific terms (149):
AAMP ADAMTS1 ADAMTS15 ADAMTS5 ADAMTSL5 ADGRE2 ADGRG1 AGRN ALK AMBP ANG AOC1 APLP1 APLP2 APOA5 APOB APOE APP AZU1 BMP4 BMP7 BSPH1 CCN1 CCN2 CCN3
CCN4 CCN5 CCN6 CEL CFH CHRD CLEC3B COL13A1 COL23A1 COL25A1 COL5A1 COL5A3 COLQ COMP CTSG CXCL10 CXCL11 CXCL13 CXCL8 DEFB106A DMBT1 DPYSL3 ECM2 EFEMP2 ELANE
EVA1C F2 FBLN7 FBN1 FGF1 FGF10 FGF12 FGF14 FGFBP1 FGFBP3 FGFR1 FGFR4 FGFRL1 FN1 FSTL1 FURIN GFRA2 GPNMB GREM2 H1-1 HBEGF HDGF HK1 HRG HSD17B12
IGHM IMPG1 IMPG2 JCHAIN KNG1 LGR6 LIPH LIPI LPA LPL LRPAP1 LTF LYSMD3 MDK MPO MSTN NELL1 NELL2 NLRP3 NOD1 NOD2 NRTN PAFAH1B1 PCOLCE PCOLCE2
PCSK6 PDCD5 PF4 PGLYRP1 PGLYRP2 PGLYRP3 PGLYRP4 PLA2G2D POSTN PPIA PRELP PRSS57 PTCH1 PTN PTPRC PTPRS REG3G REG4 RNASE7 RPL22 RPL29 RSPO2 RSPO3 RTN4R RTN4RL1
SELL SELP SFRP1 SLIT1 SLIT2 SLIT3 SMOC1 SMOC2 TENM1 THBS1 THBS2 THBS3 THBS4 TLR2 TMEM184A TNFRSF11B TNXB TREM2 TWSG1 VEGFA VTN ZG16 ZNF146 ZNF207

Identifier: GO:0005539
Parent terms: is a carbohydrate derivative binding
Child terms with annotated genes: heparin binding (130); chondroitin sulfate binding (10); peptidoglycan binding (16); heparan sulfate binding (8)
